Organism: Homo sapiens
Source: Harmonizome dataset dbGAP Gene-Trait Associations
Set type: trait
Association: gene-trait associations curated from genetic association studies
Measurement: genetic association by data aggregation from genome-wide association and other genetic association studies

Genes (37):
- HCP5 (HLA complex P5)
- HLA-B (major histocompatibility complex, class I, B)
- PSORS1C3 (psoriasis susceptibility 1 candidate 3)
- HCG22 (HLA complex group 22)
- SNHG32 (small nucleolar RNA host gene 32)
- PSORS1C1 (psoriasis susceptibility 1 candidate 1)
- POLR1HASP (POLR1H antisense, pseudogene)
- GRM5 (glutamate metabotropic receptor 5)
- NBEA (neurobeachin)
- BICRA (BRD4 interacting chromatin remodeling complex associated protein)
- EPHA5 (EPH receptor A5)
- H3C2 (H3 clustered histone 2)
- CYP7B1 (cytochrome P450 family 7 subfamily B member 1)
- MCM8 (minichromosome maintenance 8 homologous recombination repair factor)
- TRIM10 (tripartite motif containing 10)
- WDR27 (WD repeat domain 27)
- ADAM18 (ADAM metallopeptidase domain 18)
- NEDD9 (neural precursor cell expressed, developmentally down-regulated 9)
- BTNL2 (butyrophilin like 2)
- TNXB (tenascin XB)
- AOAH (acyloxyacyl hydrolase)
- EVI5L (ecotropic viral integration site 5 like)
- THRAP3P1 (THRAP3 pseudogene 1)
- GPC5 (glypican 5)
- CMTM8 (CKLF like MARVEL transmembrane domain containing 8)
- DYRK1A (dual specificity tyrosine phosphorylation regulated kinase 1A)
- NAV2 (neuron navigator 2)
- ZFP90 (ZFP90 zinc finger protein)
- SLCO5A1 (solute carrier organic anion transporter family member 5A1)
- FAM174B (family with sequence similarity 174 member B)
- HMGXB3 (HMG-box containing 3)
- ZDHHC19 (zDHHC palmitoyltransferase 19)
- GRIN2A (glutamate ionotropic receptor NMDA type subunit 2A)
- PC (pyruvate carboxylase)
- DAB1 (DAB adaptor protein 1)
- GALNT14 (polypeptide N-acetylgalactosaminyltransferase 14)
- PRKG2 (protein kinase cGMP-dependent 2)

Gene list: HIV-1
disease cluster belonging to disease group infection (Genetic Association Database)
